GO term: positive regulation of aorta morphogenesis
Species: Rattus norvegicus
Database: Gene Ontology annotations
Description: Any process that activates or increases the frequency, rate or extent of aorta morphogenesis.
Identifier: GO:1903849
Synonyms: up regulation of aorta morphogenesis; up-regulation of aorta morphogenesis; upregulation of aorta morphogenesis
Parent terms: is a regulation of aorta morphogenesis; is a positive regulation of artery morphogenesis
Regulates: positively regulates aorta morphogenesis
Aspect: biological process
Evidence codes: ISO sequence orthology

Genes annotated directly: acts upstream of or within, ISO (4):
Efnb2 Ephb4 Notch1 Notch4
